MAP1S (Homo sapiens): relations recorded in curated interaction databases

MAP1S interacts with AGRN (BioGRID) [PMID 29872149]; ANXA1 (IntAct/BioGRID) [PMID 24366813]; ANXA2 (IntAct/BioGRID) [PMID 24366813]; ARHGEF2 (BioGRID) [PMID 29089450]; ATG3 (IntAct/BioGRID) [PMID 28514442, 33961781]; ATG7 (BioGRID) [PMID 33961781]; ATM (IntAct/BioGRID) [PMID 25640309]; AURKA (BioGRID) [PMID 32989298]; AURKB (BioGRID) [PMID 36736316]; B2M (IntAct/BioGRID) [PMID 24366813]; BPY2 (IntAct/BioGRID) [PMID 14627543]; BPY2B (IntAct/BioGRID) [PMID 14627543]; BPY2C (IntAct/BioGRID) [PMID 14627543]; BRD4 (IntAct) [PMID 22761572]; BTRC (IntAct/BioGRID) [PMID 25900982, 28514442, 33961781]; C6orf136 (BioGRID) [PMID 33961781]; C9orf78 (BioGRID) [PMID 35241646]; CAMSAP2 (BioGRID) [PMID 34079125]; CAPN10 (BioGRID) [PMID 33961781]; CCNF (BioGRID) [PMID 36114006]; CDRT15P3 (BioGRID) [PMID 33961781]; CLEC16A (BioGRID) [PMID 36538041]; CNPY2 (BioGRID) [PMID 26344197]; CPNE9 (BioGRID) [PMID 33961781]; CTAG1A (BioGRID) [PMID 33961781].
MAP1S interacts with CTAG1B (BioGRID) [PMID 33961781]; CTNNA3 (BioGRID) [PMID 33961781]; DBF4B (IntAct/BioGRID) [PMID 26186194, 28514442, 33961781]; DCTN1 (IntAct/BioGRID) [PMID 26638075, 34079125]; DHDH (BioGRID) [PMID 33961781]; EDEM1 (BioGRID) [PMID 32423001]; EFTUD2 (BioGRID) [PMID 28515276]; ELMOD3 (BioGRID) [PMID 33961781]; ELOB (IntAct) [PMID 19027008]; FAM174A (IntAct/BioGRID) [PMID 28514442, 33961781]; FAS (IntAct/BioGRID) [PMID 26186194, 28514442, 33961781]; FBXW11 (BioGRID) [PMID 25332235, 25515538, 25900982, 33961781]; FGL1 (IntAct/BioGRID) [PMID 26186194, 28514442, 33961781]; FKBP3 (BioGRID) [PMID 22863883]; GGA1 (IntAct/BioGRID) [PMID 28514442, 33961781]; GPR45 (BioGRID) [PMID 33961781]; GSN (IntAct/BioGRID) [PMID 24366813]; H2BW1 (BioGRID) [PMID 33961781]; HDAC4 (BioGRID) [PMID 15964851]; HECW2 (BioGRID) [PMID 24163370]; HNRNPA2B1 (BioGRID) [PMID 22863883]; KCNJ6 (IntAct) [PMID 35914814]; KIF2A (BioGRID) [PMID 34079125]; KIF3A (BioGRID) [PMID 33961781]; KLHL34 (BioGRID) [PMID 33961781].
MAP1S interacts with LIPH (IntAct/BioGRID) [PMID 26186194, 28514442, 33961781]; LRPPRC (BioGRID) [PMID 11827465, 15907802]; LRRC27 (BioGRID) [PMID 33961781]; MAP1B (IntAct/BioGRID) [PMID 24366813, 35777956]; MAP1LC3A (IntAct/BioGRID) [PMID 20562859, 21262964]; MAP1LC3B (IntAct/BioGRID) [PMID 20562859, 31006538]; MAPRE1 (BioGRID) [PMID 34079125]; MAPRE3 (BioGRID) [PMID 34079125]; MAPT (BioGRID) [PMID 36634849]; MND1 (BioGRID) [PMID 33961781]; NLGN3 (IntAct/BioGRID) [PMID 25464930]; NOXO1 (BioGRID) [PMID 33961781]; NTRK1 (BioGRID) [PMID 25921289]; PADI4 (BioGRID) [PMID 33961781]; PIN1 (BioGRID) [PMID 16055720]; PLEKHA4 (BioGRID) [PMID 31091453]; PPM1G (IntAct/BioGRID) [PMID 28330616]; PRKN (BioGRID) [PMID 35256949]; PTGES3 (BioGRID) [PMID 33961781]; PUDP (BioGRID) [PMID 33961781]; RABEP2 (BioGRID) [PMID 33961781]; RASSF1 (IntAct/BioGRID) [PMID 15205320, 15753381, 24366813, 26186194, 28514442, 33961781]; RASSF3 (IntAct/BioGRID) [PMID 24366813]; RASSF5 (IntAct/BioGRID) [PMID 20562859, 24366813, 25416956]; RBBP5 (BioGRID) [PMID 31076518].
MAP1S interacts with SF3B3 (BioGRID) [PMID 33961781]; SMAD4 (BioGRID) [PMID 31932471]; SOCS3 (IntAct/BioGRID) [PMID 19027008]; SPHK1 (BioGRID) [PMID 33961781]; SPICE1 (IntAct/BioGRID) [PMID 26638075]; SRPK2 (BioGRID) [PMID 26167880]; STIP1 (IntAct/BioGRID) [PMID 24366813]; STK3 (IntAct/BioGRID) [PMID 23455922, 24255178, 24366813, 32707033]; STK4 (IntAct/BioGRID) [PMID 23455922, 24255178, 24366813, 35271311]; STRN (BioGRID) [PMID 33961781]; SULT1C4 (BioGRID) [PMID 33961781]; SYNCRIP (BioGRID) [PMID 22863883]; TOLLIP (BioGRID) [PMID 33545068]; TOP3B (BioGRID) [PMID 35748872]; TRAPPC1 (IntAct/BioGRID) [PMID 28514442, 33961781]; TRIM28 (BioGRID) [PMID 29955894]; TRIM36 (BioGRID) [PMID 34079125]; TRIM67 (BioGRID) [PMID 36215168]; UBXN6 (BioGRID) [PMID 33961781]; VAPB (BioGRID) [PMID 33961781]; VHL (BioGRID) [PMID 35205757]; WIF1 (BioGRID) [PMID 33961781].